# SCARB1

Organism: Homo sapiens
Source: miEAA, NPInter mature

microRNAs (24):
hsa-miR-155-3p, hsa-miR-15b-5p, hsa-miR-16-1-3p, hsa-miR-195-3p, hsa-miR-204-3p, hsa-miR-205-5p, hsa-miR-211-3p, hsa-miR-29a-3p, hsa-miR-324-3p, hsa-miR-335-3p, hsa-miR-337-3p, hsa-miR-370-3p, hsa-miR-424-5p, hsa-miR-452-3p, hsa-miR-497-3p, hsa-miR-503-3p, hsa-miR-520f-3p, hsa-miR-544a, hsa-miR-615-3p, hsa-miR-628-3p, hsa-miR-759, hsa-miR-877-3p, hsa-miR-890, hsa-miR-93-3p
